GO term: thyroid gland development
Species: Rattus norvegicus
Database: Gene Ontology annotations
Description: The process whose specific outcome is the progression of the thyroid gland over time, from its formation to the mature structure. The thyroid gland is an endoderm-derived gland that produces thyroid hormone.
Identifier: GO:0030878
Parent terms: is a gland development; part of endocrine system development
Aspect: biological process
Evidence codes: IEA electronic annotation; IEP expression pattern; IMP mutant phenotype; ISO sequence orthology; ISS sequence or structural similarity

Genes annotated directly (11):
- Pax8 (paired box 8): acts upstream of or within, ISO | involved in, ISS; ISO
- Hoxa3 (homeobox A3): acts upstream of or within, ISO | involved in, IEA
- Tg (thyroglobulin): involved in, ISO
- Foxe1 (forkhead box E1): acts upstream of or within, ISO | involved in, ISO
- Tubb1 (tubulin, beta 1 class VI): involved in, IEA; ISO
- Ednra (endothelin receptor type A): involved in, ISO
- Tgfb2 (transforming growth factor, beta 2): involved in, IEP PMID:18554691
- Ctns (cystinosin, lysosomal cystine transporter): involved in, IMP PMID:35695380
- Nkx2-5 (NK2 homeobox 5): involved in, ISO
- Edn1 (endothelin 1): involved in, IEA; ISO
- Nkx2-1 (NK2 homeobox 1): acts upstream of or within, ISO | involved in, ISO

Genes annotated directly: acts upstream of or within, ISO (24):
Smad3 Srf Hoxa5 Thra Braf Tbx1 Duox2 Mapk1 Hhex Hmga1 Cga Hoxb3 Hipk2 Six1 Mapk3 Fgf8 Hesx1 Fgf10 Map2k1 Six3 Shh Map2k2 Hoxd3 Raf1
